SCN3B (Homo sapiens): relations recorded in curated interaction databases

SCN3B interacts with A2ML1 (BioGRID) [PMID 33961781]; ABCB8 (IntAct/BioGRID) [PMID 28514442]; ABCC5 (IntAct/BioGRID) [PMID 28514442, 33961781]; ABCD1 (IntAct/BioGRID) [PMID 28514442, 33961781]; ABCD3 (BioGRID) [PMID 33961781]; ADIPOQ (IntAct/BioGRID) [PMID 32296183]; AGPAT4 (IntAct/BioGRID) [PMID 32296183]; AGPAT5 (IntAct/BioGRID) [PMID 32296183]; ALG6 (IntAct/BioGRID) [PMID 28514442, 33961781]; ALG8 (IntAct/BioGRID) [PMID 28514442, 33961781]; ANKRD46 (IntAct/BioGRID) [PMID 32296183]; AQP10 (IntAct/BioGRID) [PMID 32296183]; ARV1 (IntAct/BioGRID) [PMID 28514442, 32296183, 33961781]; ATP13A1 (IntAct/BioGRID) [PMID 32296183, 33961781]; ATP13A2 (IntAct/BioGRID) [PMID 28514442, 33961781]; ATP6V0C (IntAct/BioGRID) [PMID 32296183]; ATP9A (IntAct/BioGRID) [PMID 28514442, 33961781]; ATR (IntAct/BioGRID) [PMID 28514442, 33961781]; B3GALT6 (IntAct/BioGRID) [PMID 28514442, 33961781]; BCAP29 (IntAct/BioGRID) [PMID 28514442, 33961781]; BCAP31 (IntAct/BioGRID) [PMID 28514442, 33961781]; BNIP1 (IntAct/BioGRID) [PMID 32296183]; BNIP3 (IntAct/BioGRID) [PMID 32296183]; BRICD5 (IntAct/BioGRID) [PMID 32296183]; CALML3 (BioGRID) [PMID 33961781].
SCN3B interacts with CDSN (BioGRID) [PMID 33961781]; CENPL (IntAct/BioGRID) [PMID 28514442, 33961781]; CENPN (IntAct/BioGRID) [PMID 28514442, 33961781]; CLCA4 (BioGRID) [PMID 32296183]; CTXN3 (IntAct/BioGRID) [PMID 32296183]; CYP4F2 (IntAct/BioGRID) [PMID 32296183]; DEFB103A (IntAct/BioGRID) [PMID 32296183]; DEFB103B (IntAct/BioGRID) [PMID 32296183]; DERL1 (IntAct/BioGRID) [PMID 32296183]; DGAT2L6 (IntAct/BioGRID) [PMID 32296183]; DHRS7 (IntAct/BioGRID) [PMID 28514442, 33961781]; DPY19L1 (IntAct/BioGRID) [PMID 28514442, 33961781]; EIF2AK3 (IntAct/BioGRID) [PMID 28514442, 33961781]; ENTPD4 (IntAct/BioGRID) [PMID 28514442]; ENTPD7 (IntAct/BioGRID) [PMID 28514442, 33961781]; ERG28 (IntAct/BioGRID) [PMID 32296183, 33961781]; EXTL2 (IntAct/BioGRID) [PMID 28514442, 33961781]; F3 (BioGRID) [PMID 33961781]; FAM20B (IntAct/BioGRID) [PMID 28514442, 33961781]; FAM234A (BioGRID) [PMID 33961781]; FAM241B (IntAct/BioGRID) [PMID 32296183]; FAM3C (IntAct/BioGRID) [PMID 32296183]; FAR2 (IntAct/BioGRID) [PMID 28514442, 33961781]; FGFR1 (IntAct/BioGRID) [PMID 28514442]; FIS1 (IntAct/BioGRID) [PMID 32296183].
SCN3B interacts with FKBP8 (IntAct/BioGRID) [PMID 32296183]; FLG (BioGRID) [PMID 33961781]; FXYD3 (IntAct/BioGRID) [PMID 32296183]; GCN1 (IntAct/BioGRID) [PMID 28514442]; GIMAP1 (IntAct/BioGRID) [PMID 32296183]; GIMAP5 (IntAct/BioGRID) [PMID 32296183]; GLB1L2 (IntAct/BioGRID) [PMID 28514442, 33961781]; GLT8D1 (BioGRID) [PMID 33961781]; GPR151 (IntAct/BioGRID) [PMID 32296183]; GPR61 (IntAct/BioGRID) [PMID 32296183]; HBD (BioGRID) [PMID 33961781]; HSDL1 (IntAct/BioGRID) [PMID 28514442, 33961781]; IER3IP1 (IntAct/BioGRID) [PMID 32296183]; IL27RA (BioGRID) [PMID 33961781]; INSIG2 (IntAct/BioGRID) [PMID 32296183]; INTS7 (IntAct/BioGRID) [PMID 28514442, 33961781]; ISM2 (IntAct/BioGRID) [PMID 32296183]; ITFG1 (BioGRID) [PMID 33961781]; ITGAM (IntAct/BioGRID) [PMID 32296183]; JUP (BioGRID) [PMID 33961781]; KIAA2013 (BioGRID) [PMID 33961781]; LEMD1 (IntAct/BioGRID) [PMID 32296183]; LEPROTL1 (IntAct/BioGRID) [PMID 32296183]; LPAR3 (IntAct/BioGRID) [PMID 32296183]; LRFN1 (IntAct/BioGRID) [PMID 28514442, 33961781].
SCN3B interacts with MAL2 (IntAct/BioGRID) [PMID 32296183]; MANEA (IntAct/BioGRID) [PMID 28514442, 33961781]; MARCHF2 (IntAct/BioGRID) [PMID 32296183]; MDM2 (BioGRID) [PMID 31626714]; MED23 (IntAct/BioGRID) [PMID 28514442, 33961781]; MFSD5 (IntAct/BioGRID) [PMID 32296183]; MGST3 (IntAct/BioGRID) [PMID 32296183]; MS4A13 (IntAct/BioGRID) [PMID 32296183]; MTCH1 (IntAct/BioGRID) [PMID 28514442, 33961781]; MTCL3 (IntAct/BioGRID) [PMID 28514442, 33961781]; MTOR (IntAct/BioGRID) [PMID 28514442, 33961781]; MUL1 (IntAct/BioGRID) [PMID 28514442, 33961781]; MYO1D (IntAct/BioGRID) [PMID 28514442]; NF1 (IntAct/BioGRID) [PMID 28514442, 33961781]; NINJ2 (IntAct/BioGRID) [PMID 32296183]; NOC2L (IntAct/BioGRID) [PMID 28514442, 33961781]; NTSR1 (BioGRID) [PMID 33961781]; OCLN (BioGRID) [PMID 33961781]; OMA1 (IntAct/BioGRID) [PMID 28514442, 33961781]; ORC4 (BioGRID) [PMID 33961781]; ORMDL1 (IntAct/BioGRID) [PMID 32296183]; ORMDL2 (IntAct/BioGRID) [PMID 32296183]; OSTC (IntAct/BioGRID) [PMID 28514442]; PDS5B (IntAct/BioGRID) [PMID 28514442, 33961781]; PEX10 (IntAct/BioGRID) [PMID 28514442, 33961781].
SCN3B interacts with PEX16 (IntAct/BioGRID) [PMID 28514442, 33961781]; PLBD2 (IntAct/BioGRID) [PMID 32296183]; PLP2 (IntAct/BioGRID) [PMID 32296183]; PLPPR2 (IntAct/BioGRID) [PMID 32296183]; PMP22 (IntAct/BioGRID) [PMID 32296183]; POF1B (BioGRID) [PMID 33961781]; PRKN (BioGRID) [PMID 35256949]; RETSAT (IntAct/BioGRID) [PMID 28514442, 33961781]; RHD (IntAct/BioGRID) [PMID 32296183]; RNF8 (IntAct/BioGRID) [PMID 32296183]; RRP12 (IntAct/BioGRID) [PMID 28514442]; RUSF1 (IntAct/BioGRID) [PMID 32296183]; SACM1L (IntAct/BioGRID) [PMID 32296183]; SCARA3 (BioGRID) [PMID 33961781]; SCD (IntAct/BioGRID) [PMID 32296183]; SEC22A (IntAct/BioGRID) [PMID 32296183]; SERP2 (IntAct/BioGRID) [PMID 32296183]; SERPINB13 (BioGRID) [PMID 33961781]; SERPINB2 (BioGRID) [PMID 33961781]; SERPINB3 (BioGRID) [PMID 33961781]; SFT2D1 (IntAct/BioGRID) [PMID 32296183]; SFXN1 (IntAct/BioGRID) [PMID 32296183]; SFXN3 (IntAct/BioGRID) [PMID 28514442, 32296183, 33961781]; SLC25A31 (BioGRID) [PMID 33961781]; SLC2A5 (IntAct/BioGRID) [PMID 32296183].
SCN3B interacts with SLC30A3 (IntAct/BioGRID) [PMID 32296183]; SLC30A8 (IntAct/BioGRID) [PMID 32296183]; SLC35A4 (IntAct/BioGRID) [PMID 32296183]; SLC35B2 (IntAct/BioGRID) [PMID 28514442, 33961781]; SLC35E4 (IntAct/BioGRID) [PMID 32296183]; SLC38A1 (IntAct/BioGRID) [PMID 32296183]; SLC38A3 (IntAct/BioGRID) [PMID 28514442, 33961781]; SLC38A7 (IntAct/BioGRID) [PMID 32296183]; SLC7A1 (IntAct/BioGRID) [PMID 32296183]; SLC7A11 (BioGRID) [PMID 33961781]; SLC7A6 (BioGRID) [PMID 33961781]; SMCO4 (IntAct/BioGRID) [PMID 32296183]; SMIM1 (IntAct/BioGRID) [PMID 32296183]; ST6GALNAC3 (IntAct/BioGRID) [PMID 28514442, 33961781]; STEAP3 (IntAct/BioGRID) [PMID 28514442, 33961781]; STRIT1 (IntAct) [PMID 32296183]; STX3 (IntAct/BioGRID) [PMID 32296183]; STX6 (IntAct/BioGRID) [PMID 32296183]; STX8 (IntAct/BioGRID) [PMID 32296183]; TARBP1 (IntAct/BioGRID) [PMID 28514442, 33961781]; TBCD (BioGRID) [PMID 33961781]; THSD7A (IntAct/BioGRID) [PMID 32296183]; TIMM23 (IntAct/BioGRID) [PMID 32296183]; TM6SF2 (IntAct/BioGRID) [PMID 32296183]; TMBIM6 (IntAct/BioGRID) [PMID 32296183].
SCN3B interacts with TMED4 (IntAct/BioGRID) [PMID 28514442, 33961781]; TMED7 (IntAct/BioGRID) [PMID 28514442, 33961781]; TMEM115 (IntAct/BioGRID) [PMID 28514442]; TMEM120A (IntAct/BioGRID) [PMID 32296183]; TMEM120B (IntAct/BioGRID) [PMID 32296183]; TMEM128 (IntAct/BioGRID) [PMID 32296183]; TMEM140 (IntAct/BioGRID) [PMID 32296183]; TMEM14A (IntAct/BioGRID) [PMID 32296183]; TMEM14B (IntAct/BioGRID) [PMID 32296183]; TMEM181 (IntAct/BioGRID) [PMID 28514442, 33961781]; TMEM208 (IntAct/BioGRID) [PMID 32296183]; TMEM239 (IntAct/BioGRID) [PMID 32296183]; TMEM243 (IntAct/BioGRID) [PMID 32296183]; TMEM30A (BioGRID) [PMID 33961781]; TMEM39B (IntAct/BioGRID) [PMID 28514442, 33961781]; TMEM42 (IntAct/BioGRID) [PMID 32296183]; TMEM50B (IntAct/BioGRID) [PMID 32296183]; TMEM60 (IntAct/BioGRID) [PMID 32296183]; TMEM63B (BioGRID) [PMID 33961781]; TMEM65 (IntAct/BioGRID) [PMID 32296183]; TMEM86A (IntAct/BioGRID) [PMID 32296183]; TMEM87A (IntAct/BioGRID) [PMID 28514442, 33961781]; TMPPE (IntAct/BioGRID) [PMID 32296183]; TMTC3 (IntAct/BioGRID) [PMID 28514442, 33961781]; TMTC4 (IntAct/BioGRID) [PMID 28514442, 33961781].
SCN3B interacts with TNFSF9 (IntAct/BioGRID) [PMID 28514442, 33961781]; TP53 (BioGRID) [PMID 31626714]; TPRG1 (IntAct/BioGRID) [PMID 32296183]; TRARG1 (BioGRID) [PMID 32296183]; TRRAP (IntAct/BioGRID) [PMID 28514442, 33961781]; TSPAN2 (IntAct/BioGRID) [PMID 32296183]; TUSC3 (IntAct/BioGRID) [PMID 28514442, 33961781]; TVP23B (IntAct/BioGRID) [PMID 32296183]; UBIAD1 (IntAct/BioGRID) [PMID 32296183]; ULBP3 (BioGRID) [PMID 33961781]; URB2 (IntAct/BioGRID) [PMID 28514442, 33961781]; USE1 (IntAct/BioGRID) [PMID 32296183]; USP30 (IntAct/BioGRID) [PMID 28514442, 33961781]; UTP20 (IntAct/BioGRID) [PMID 28514442, 33961781]; VAMP1 (IntAct/BioGRID) [PMID 32296183]; VAMP2 (IntAct/BioGRID) [PMID 32296183]; VAMP3 (IntAct/BioGRID) [PMID 32296183]; VAPA (IntAct/BioGRID) [PMID 32296183]; VAPB (IntAct/BioGRID) [PMID 32296183]; VTI1B (IntAct/BioGRID) [PMID 28514442, 33961781]; XXYLT1 (IntAct/BioGRID) [PMID 28514442, 33961781]; YIF1A (IntAct/BioGRID) [PMID 32296183]; YIPF4 (IntAct/BioGRID) [PMID 32296183]; ZFPL1 (IntAct/BioGRID) [PMID 32296183]; ZNF146 (IntAct/BioGRID) [PMID 28514442, 33961781].